GO term: chitin synthase activity
Species: Aspergillus nidulans FGSC A4
Database: Gene Ontology annotations
Description: Catalysis of the reaction: UDP-N-acetyl-D-glucosamine + [->4)-N-acetyl-beta-D-glucosaminyl-(1-](n) = UDP + [->4)-N-acetyl-beta-D-glucosaminyl-(1-](n+1).
Identifier: GO:0004100
Parent terms: is a acetylglucosaminyltransferase activity
Aspect: molecular function
Evidence codes: IBA biological aspect of ancestor; IDA direct assay; IEA electronic annotation; IMP mutant phenotype; ISS sequence or structural similarity

Genes annotated directly (4):
- chsB (chitin synthase class II): enables, IDA PMID:9141670; IBA; IEA; ISS PMID:7765508
- chsC: enables, IBA; IEA; ISS PMID:7765719
- chsD (chitin synthase D): enables, IMP PMID:8810520; IBA; IEA; ISS PMID:8709948
- csmA: enables, IMP PMID:8810520; IBA; IEA

Genes annotated directly: enables, IBA; IEA (4):
- ANIA_00799 (uncharacterized protein)
- ANIA_04367 (chitin synthase chsF)
- chsA (chitin synthase class I)
- csmB (protein csmB)
